Disease: episodic ataxia type 6
Species: Caenorhabditis elegans
Database: Alliance of Genome Resources disease annotations
Description: An episodic ataxia that is characterized by nystagmus and dysarthria, and has material basis in autosomal dominant inheritance of mutation in the SLC1A3 gene.
Identifier: DOID:0050994
Synonyms: EA6; SLC1A3-RELATED CONDITION
Parent terms: is a cerebellar ataxia; is a episodic ataxia
Evidence codes: IEA electronic annotation

Associated genes (1):
- glt-4 (Amino acid transporter;Putative sodium-dependent excitatory amino acid transporter glt-4): implicated via orthology, IEA based on Eaat1 (Dme), SLC1A3 (Hsa)
